rDNA heterochromatin
Candida dubliniensis CD36, Gene Ontology annotations

A region of heterochromatin located at the rDNA repeats in a chromosome.

Identifier: GO:0033553
Synonyms: ribosomal DNA heterochromatin
Parent terms: is a heterochromatin
Aspect: cellular component
Evidence codes: IEA electronic annotation

Genes annotated directly: located in, IEA (9):
HST1, MCD1, HDA1, ESC4, HTA1, HST2, PIF1, BRN1, HST3
